Organism: Homo sapiens
Source: Enrichr library Rare Diseases AutoRIF ARCHS4 Predictions
Set type: genes associated with a disease
Resource: https://amp.pharm.mssm.edu/geneshot/

Genes (200):
ABCD1 ACOD1 ACP2 ACP5 ACSL1 ADA2 ADGRE2 ADORA2A AMPD3 AP5B1 ARAP1 ARHGAP31 BCL3 C1QA C1QC C2 C3AR1 C5AR1 CAPG CCL3L3 CCR1 CCR5 CCRL2 CD14 CD163
CD274 CD4 CD40 CD68 CEBPB CH507-9B2.1 CHMP4B CREG1 CSF1R CTSA CTSB CTSD CTSH CTSL CTSS CTSZ CXCL16 CXCL3 CYBA CYP27A1 DHX58 DRAM1 EFHD2 EHD1 ELF4
ELL EMILIN2 EPOP FCER1G FCGRT FERMT3 FLVCR2 FOLR2 FTH1 FTL FURIN GAA GBP2 GM2A GPR132 GPR84 GRAMD1A GRINA GRN HCK HELZ2 HEXB HLA-A ICAM1 IER3
IFI30 IFNGR2 IL10 IL10RA IL15RA IL1B IL1RN IL27 INSIG1 IRAK2 IRF5 ITGAX KCNN4 KMO LACTB LAMP1 LAP3 LAPTM5 LCP2 LGALS9 LGMN LILRB1 LILRB2 LILRB3 LILRB4
LILRB5 LITAF LYN MAN2B1 MAP2K3 MAPKAPK2 METRNL MGAT1 MMP19 MMP9 MOB3C MSC MYO9B NCF2 NFKB1 NFKB2 NFKBIE NINJ1 NIPAL4 NOD2 NPC2 NPL NR1H3 NUCB1 OASL
OGFR OSCAR PARP12 PFKFB3 PIK3AP1 PIK3R5 PILRA PIM3 PLAUR PLEKHM2 PLEKHO1 PLEKHO2 PPIF PPP1R18 PRKCD PSAP PTPN1 RAB20 RAB35 RAB7B RAPGEF1 RELB RHOG RIPK1 RNASE1
RNF19B SBNO2 SERPINB2 SIGLEC1 SIGLEC9 SIRPA SLAMF1 SLAMF7 SLC15A3 SLC2A6 SLC43A2 SLC43A3 SOCS1 SOCS3 SOD2 SPHK1 SPI1 SPSB1 SQOR SRC STAB1 STAT5A STK40 STX11 STXBP2
TAP1 TCIRG1 TICAM1 TLR2 TMBIM1 TMEM127 TMEM51 TNF TNFAIP2 TNFAIP8 TNFRSF14 TNFRSF1B TNIP1 TOM1 TPP1 TRAF1 TRIM25 TRIP10 TYMP TYROBP UNC93B1 VASP VSIG4 XXBAC-BPG116M5.17 ZC3H12A

Set: Schistosomiasis
